Organism: Homo sapiens
Source: Enrichr library PFOCR Pathways 2023
Set type: genes read from a pathway figure of a published paper
Resource: https://pfocr.wikipathways.org/

Genes (14):
- ATG5 (autophagy related 5)
- C2 (complement C2)
- CGAS (cyclic GMP-AMP synthase)
- IL21 (interleukin 21)
- IRAK1 (interleukin 1 receptor associated kinase 1)
- IRF7 (interferon regulatory factor 7)
- PDC (phosducin)
- SAMHD1 (SAM and HD domain containing deoxynucleoside triphosphate triphosphohydrolase 1)
- STAT4 (signal transducer and activator of transcription 4)
- TLR7 (toll like receptor 7)
- TLR9 (toll like receptor 9)
- TNFAIP3 (TNF alpha induced protein 3)
- TREX1 (three prime repair exonuclease 1)
- TYK2 (tyrosine kinase 2)

Gene list: PMC4083591 F1
Study: PMC4083591
